NR4A3 (nuclear receptor subfamily 4 group A member 3)
Homo sapiens, ChEA3 tissue library, lymphatic

Content: genes co-expressed with the factor in samples of this tissue

Co-expressed genes (300):
ADAMTS4, NR4A1, MEDAG, TNMD, C1QTNF1, ADAMTS1, C11orf96, SLC19A2, TRIB1, EGR3, HAS1, ID4, HAS2, MT1A, NFIL3, SOCS3, AVPR1A, PI15, FOSL2, EMP1, MYC, RCAN1, APOLD1, CRISPLD2, ITIH5,
AOC3, THBD, CALB2, ATF3, SORBS1, EGR1, LEP, TGFB3, ZFP36, CRYAB, TIMP4, ARC, CYB5D1, ATP1A2, HSPB7, KLF9, IL6, SELE, PCOLCE2, SNAI1, CSRNP1, KDM6B, ZFAND5, TRARG1, PLAAT5,
THBS4, GASK1A, C16orf89, CCDC3, MYOCD, CDKN1A, ZNF385D, CHSY1, AQP7, EBF2, PLIN1, GFPT2, SPRY1, NTRK3, LIPE, PLIN4, FSTL3, SPSB1, MYH11, CSF3, SCN4B, JPH2, KCNS2, STEAP4, PENK,
SERTAD1, HTR2A, KLF4, PLPP3, CSDC2, RND3, IGKV1OR10-1, ITGA7, FHL1, SLIT3, MT1M, MAT2A, PPP1R12B, C2orf66, PPRC1, DNAJB5, FAM43B, NFE2L2, SPARCL1, JUNB, TIPARP, ERRFI1, ADCY5, FILIP1L, IGHV3-65,
HSPB8, RNF122, BARX1, ECRG4, ALKAL2, HBEGF, TAMALIN, RGMA, SYNPO2, CXCL14, IGHV3OR15-7, ACTG2, ITPKC, CILP, NPAS4, SOD3, LPL, RBM24, AQP7P4, CCDC80, CBLN4, TMEM47, AQP1, PODN, HOXC12,
PDZRN3, ADAM33, CHMP1B, PPP1R1A, CNN1, CH507-42P11.8, DEPP1, TWIST2, CXCL2, GNAL, IRAG1, PTGS2, SSH1, ABL1, ATP1B3, TENT5B, PARM1, NEXN, THRSP, DCUN1D3, SLMAP, FSTL1, DOK5, FZD7, DOC2B,
SPEG, CD248, SMOC2, FOSB, CPXM2, TP53INP2, CCN3, DPT, FBLN2, MYLK, MFAP5, HR, RP11-116B13.1, ECM2, SRF, BOC, DAB1, IGHV1-45, RPRM, AC108448.2, TOB2, AC092718.1, HEYL, TMEM132C, NCS1,
AQP7P5, ARID5B, C2CD4B, HEPN1, RP11-309L24.6, DES, EDIL3, ELL2, IGFBP5, CCN1, PRRT4, GADD45B, CFD, OSR1, FILIP1, TEAD3, JAM2, MYLIP, CASQ2, SCARA5, TSC22D2, RASL12, SYNDIG1, PDZRN4, CCL8,
LONRF1, PNCK, RGS7BP, PI16, SLC1A7, INMT, CDC37L1, GADD45A, METTL24, FBLN7, MIDN, PMP22, KCNMB1, FOSL1, SYNM, RFX2, ETV3, TNXB, LCN6, SMIM3, PNRC1, PDLIM3, MFAP4, H1-9P, PRELP,
LMOD1, DTNA, PTGIS, CAP2, CLCF1, RP11-481H12.1, PER1, MGP, LHFPL6, ACKR1, NFKBIZ, KCNK7, AC013461.1, FHL5, NTN1, PHYHIP, KLF11, PLN, SLC26A10P, ACVR1C, APCDD1, CX3CL1, CCL2, FERMT2, MMP19,
SLC7A10, EGR2, IFRD1, PLK3, TPM2, CSRNP2, SGCG, RYBP, HMCN2, FEM1C, ZXDB, GABRG1, ADAMTS3, TNFRSF10D, SBSPON, ACKR3, CHST3, SLC2A3, MCL1, ANO1, ANGPTL1, PER2, TPPP3, SBK3, MAOB,
PDE5A, COL6A1, IGHV1-68, SELP, SAMD4A, TMEM35A, SLC25A1P1, HMGCLL1, CSRP1, FAM180A, MT1JP, ZNF331, FBLN1, COL6A2, MAP3K6, COL16A1, CD300LG, EDNRA, RBKS, ADRA2C, SFRP1, CH25H, TPSAB1, NR4A2, USP53
